# long QT syndrome 1

Organism: Mus musculus
Source: Alliance of Genome Resources disease annotations
Evidence codes: IEA electronic annotation; TAS traceable author statement

A long QT syndrome that has material basis in dominant inheritance of mutation in the KCNQ1 gene on chromosome 11p15.5-p15.4.

Associated genes (1):
- Kcnq1 (potassium voltage-gated channel, subfamily Q, member 1): implicated, TAS (Kcnq1<tm3Kpfe>) PMID:15498462 | implicated via orthology, IEA based on KCNQ1 (Hsa)

Identifier: DOID:0110644
Synonyms: long QT syndrome, LQT1 subtype; long QT syndrome type 1; LQT1; LQT1 subtype; ventricular fibrillation with prolonged QT interval
Parent terms: is a autosomal dominant disease; is a digenic disease; is a long QT syndrome
